GO term: phosphoamidase activity
Species: Bos taurus
Database: Gene Ontology annotations
Description: Catalysis of the reaction: N-phosphocreatine + H2O = creatine + phosphate.
Identifier: GO:0050187
Parent terms: is a hydrolase activity, acting on phosphorus-nitrogen bonds
Aspect: molecular function
Evidence codes: IEA electronic annotation; ISS sequence or structural similarity

Genes annotated directly (1):
- ALPL (alkaline phosphatase, biomineralization associated): enables, IEA; ISS (occurs in brown adipose tissue; part of futile creatine cycle; positively regulates adaptive thermogenesis); ISS (occurs in brown adipose tissue; part of futile creatine cycle; positively regulates adaptive thermogenesis; has input N-phosphocreatinate(2-); has output creatine zwitterion); ISS
